Organism: Homo sapiens
Source: Harmonizome dataset CTD Gene-Chemical Interactions
Set type: chemical
Association: gene-chemical associations by manual literature curation
Measurement: association by literature curation

Genes (16):
- ABCB1 (ATP binding cassette subfamily B member 1)
- ABCC1 (ATP binding cassette subfamily C member 1 (ABCC1 blood group))
- ABCC2 (ATP binding cassette subfamily C member 2)
- ABCC3 (ATP binding cassette subfamily C member 3)
- ATM (ATM serine/threonine kinase)
- AVPR2 (arginine vasopressin receptor 2)
- CAPN2 (calpain 2)
- CASP12 (caspase 12 (gene/pseudogene))
- CASP3 (caspase 3)
- CASP9 (caspase 9)
- CFTR (CF transmembrane conductance regulator)
- F7 (coagulation factor VII)
- KCNJ1 (potassium inwardly rectifying channel subfamily J member 1)
- MMUT (methylmalonyl-CoA mutase)
- SLC4A4 (solute carrier family 4 member 4)
- SMN2 (survival of motor neuron 2, centromeric)

Gene set: antibiotic G 418
Link: http://ctdbase.org/detail.go?type=chem&acc=C010680
